Factor: USP7 (ubiquitin specific peptidase 7) (part 1 of 4)
Species: Homo sapiens
Database: GTRD 20.06
Method: at least one ChIP-seq meta-cluster of the factor in the promoter, -1000 to +100 bp from the transcription start site

Bound genes (11396):
A1BG-AS1, AAAS, AACS, AADAT, AAGAB, AAMDC, AAR2, AARS2, AARSD1, AASDH, AATBC, ABALON, ABCA1, ABCA10, ABCA11P, ABCA17P, ABCA3, ABCA4, ABCA5, ABCA7, ABCB10, ABCB4, ABCB7, ABCB9, ABCC10,
ABCC11, ABCC12, ABCC3, ABCC4, ABCC5-AS1, ABCD3, ABCD4, ABCF2, ABCF3, ABCG1, ABCG4, ABHD12, ABHD13, ABHD14A-ACY1, ABHD14B, ABHD16A, ABHD17A, ABHD17B, ABHD2, ABHD5, ABHD6, ABI1, ABI3, ABITRAM, ABL1,
ABL2, ABLIM2, ABLIM3, ABR, ABRAXAS2, ABT1, ABTB3, AC001226.1, AC002456.1, AC002470.1, AC003101.2, AC003102.1, AC003991.1, AC004771.3, AC004817.3, AC004825.2, AC004839.2, AC004895.1, AC004908.2, AC005229.4, AC005288.1, AC005342.1, AC005381.1, AC005614.1, AC005618.1,
AC005625.1, AC005632.3, AC005696.1, AC005786.2, AC005906.2, AC005972.1, AC005972.3, AC006026.3, AC006157.1, AC006449.6, AC006511.4, AC007036.3, AC007100.1, AC007375.3, AC007405.3, AC007493.2, AC007563.2, AC007601.2, AC007656.1, AC007656.2, AC007663.3, AC007686.3, AC007834.1, AC007881.3, AC008403.3,
AC008572.1, AC008659.1, AC008667.3, AC008667.4, AC008686.1, AC008734.2, AC008735.2, AC008738.1, AC008763.1, AC008764.6, AC008897.2, AC009086.2, AC009097.4, AC009126.1, AC009133.4, AC009309.1, AC009486.1, AC009509.2, AC009560.1, AC009720.1, AC010271.2, AC010319.3, AC010319.5, AC010327.5, AC010336.1,
AC010336.2, AC010487.3, AC010504.1, AC010634.1, AC010654.1, AC010735.2, AC010761.2, AC010761.5, AC010761.6, AC010997.3, AC010997.5, AC011374.1, AC011445.1, AC011450.1, AC011466.1, AC011472.3, AC011484.1, AC012306.2, AC012368.1, AC012456.2, AC012485.1, AC012508.2, AC012574.1, AC012615.1, AC013394.1,
AC013472.2, AC013565.3, AC015712.1, AC015712.7, AC015795.1, AC015802.4, AC015853.2, AC015912.3, AC016257.1, AC016700.3, AC016738.1, AC016773.1, AC017100.1, AC017104.1, AC017104.3, AC018653.1, AC018730.1, AC018761.2, AC018904.2, AC019131.1, AC019254.1, AC020659.2, AC020765.2, AC020910.5, AC020922.4,
AC020978.5, AC021016.3, AC021188.1, AC021491.1, AC021549.1, AC022098.2, AC022364.1, AC022509.3, AC022784.3, AC022916.1, AC023509.3, AC024267.6, AC024575.1, AC025048.1, AC025262.1, AC025265.2, AC025287.2, AC025437.4, AC025766.1, AC026202.2, AC026770.1, AC026803.2, AC027031.2, AC027307.1, AC027644.3,
AC027682.6, AC034102.3, AC034102.6, AC034198.2, AC040914.1, AC040934.1, AC048341.2, AC051619.8, AC053503.5, AC060234.3, AC064801.1, AC064807.3, AC067750.1, AC067930.1, AC067930.3, AC068025.1, AC068205.2, AC068389.2, AC068418.1, AC068580.1, AC068831.6, AC068987.2, AC069213.1, AC069234.4, AC073046.1,
AC073050.1, AC073314.1, AC073389.1, AC073896.4, AC074044.1, AC074050.2, AC074286.1, AC078802.1, AC078846.1, AC078909.1, AC079174.1, AC079305.1, AC079305.3, AC079336.1, AC079447.1, AC079610.1, AC079834.2, AC080013.5, AC084018.2, AC084036.1, AC084125.3, AC084291.1, AC084346.1, AC087239.1, AC087289.2,
AC087623.2, AC090115.1, AC090360.1, AC090527.3, AC090607.5, AC090826.2, AC090844.2, AC090922.1, AC090948.2, AC090970.2, AC091045.1, AC091212.1, AC091271.1, AC092068.1, AC092119.3, AC092171.4, AC092431.1, AC092535.4, AC092667.1, AC092720.1, AC092944.1, AC093010.2, AC093152.1, AC093249.2, AC093424.1,
AC093484.2, AC093503.1, AC093512.1, AC093788.1, AC093904.1, AC096920.1, AC097358.2, AC097639.1, AC097641.2, AC097724.1, AC098614.1, AC099063.1, AC099343.2, AC099508.1, AC099524.1, AC099811.5, AC100791.2, AC100793.2, AC100835.1, AC100872.2, AC103724.3, AC103925.1, AC103949.1, AC103952.1, AC104564.2,
AC105137.2, AC105180.1, AC105265.4, AC105393.1, AC105935.1, AC106028.2, AC106871.1, AC106874.1, AC108142.1, AC108868.2, AC110285.5, AC110769.1, AC110769.2, AC112220.2, AC112693.3, AC112721.2, AC114271.1, AC114488.3, AC114489.1, AC114803.1, AC114956.1, AC114956.3, AC116025.2, AC116036.2, AC116351.2,
AC116366.1, AC118553.1, AC118653.1, AC118754.2, AC120024.1, AC121757.1, AC123595.2, AC125613.1, AC126696.1, AC126763.1, AC127002.2, AC128687.2, AC128709.3, AC129492.2, AC130343.2, AC132872.1, AC133550.3, AC134043.2, AC134349.1, AC134682.1, AC134772.1, AC135048.3, AC135050.5, AC135178.4, AC135782.3,
AC137590.2, AC138028.4, AC138207.4, AC138466.1, AC139149.1, AC139493.2, AC139530.1, AC142472.1, AC145285.2, AC145285.3, AC211433.2, AC211476.2, AC231533.1, AC233280.1, AC233992.3, AC242426.2, AC242426.3, AC243571.2, AC243585.2, AC244453.2, AC244517.11, AC245014.3, AC245041.2, AC245052.1, AC254629.1,
ACAA2, ACAA2P1, ACACA, ACACB, ACAD8, ACAD9, ACADM, ACADS, ACADVL, ACAP3, ACAT2, ACBD3, ACBD5, ACBD7, ACE, ACER2, ACER3, ACHE, ACIN1, ACKR3, ACLY, ACO1, ACO2, ACOT11, ACOT7,
ACOT8, ACOX3, ACP6, ACSF2, ACSL3, ACSL4, ACSL6, ACSS1, ACSS2, ACTA2, ACTB, ACTBP1, ACTG1, ACTL6B, ACTMAP, ACTN3, ACTN4, ACTR10, ACTR3, ACTR3B, ACTR3C, ACTR6, ACTR8, ACVR1, ACVR1B,
ACVR1C, ACVR2B-AS1, ACY1, ACYP1, ACYP2, AD000671.3, ADA, ADA2, ADAM15, ADAM17, ADAM19, ADAMTS1, ADAMTS10, ADAMTS14, ADAMTS17, ADAMTS18, ADAMTS19, ADAMTS3, ADAMTS7P1, ADAMTS7P4, ADAMTSL2, ADAMTSL5, ADAP1, ADAP2, ADAR,
ADARB1, ADARB2-AS1, ADAT1, ADAT2, ADCK1, ADCK2, ADCK5, ADCY1, ADCY3, ADCY4, ADCY7, ADCYAP1, ADD1, ADD3, ADGB, ADGB-DT, ADGRA2, ADGRA3P1, ADGRB2, ADGRB3, ADGRE1, ADGRE3, ADGRF3, ADGRG1, ADGRL1,
ADGRL1-AS1, ADGRV1, ADH5, ADHFE1, ADI1, ADIPOR2, ADK, ADM2, ADNP, ADNP-AS1, ADNP2, ADORA2A, ADPGK, ADPRHL1, ADPRM, ADPRS, ADRA1B, ADRA2A, ADRB1, ADRM1, ADSL, ADSS1, ADSS2, ADTRP, AEBP2,
AEN, AF106564.1, AF111167.1, AF129075.2, AF129408.1, AF233439.2, AFF1, AFF3, AFF4, AFF4-DT, AFG1L, AFG2A, AFG3L1P, AFG3L2, AFMID, AGA, AGAP1, AGAP2, AGAP3, AGBL2, AGBL3, AGFG1, AGFG2, AGGF1, AGK,
AGK-DT, AGL, AGO1, AGO2, AGO3, AGO4, AGPAT1, AGPAT4, AGPAT5, AGPS, AGPS-DT, AGRN, AGTRAP, AHCTF1, AHCYL2, AHDC1, AHRR, AHSA1, AHSA2P, AIDA, AIF1, AIFM1P1, AIFM2, AIG1, AIMP1,
AIPL1, AIRIM, AJ003147.2, AJM1, AJUBA, AK2, AK3, AK4, AK6, AKAP1, AKAP1-DT, AKAP11, AKAP13, AKAP17A, AKAP2, AKAP3, AKAP5, AKAP7, AKIRIN1, AKNA, AKR1A1, AKR1D1, AKR7A2, AKT1, AKT2,
AKT3, AKTIP, AL009181.1, AL020996.1, AL020997.2, AL023803.3, AL023806.1, AL023881.1, AL031432.3, AL031665.2, AL031848.2, AL033528.2, AL034428.1, AL034548.1, AL035420.3, AL035701.1, AL049597.2, AL049651.2, AL049780.2, AL049836.2, AL049870.3, AL080276.2, AL109945.1, AL109976.1, AL110503.1,
AL117335.1, AL118558.3, AL121578.3, AL121944.1, AL121985.1, AL132801.1, AL132857.1, AL133215.3, AL133396.2, AL133551.1, AL135960.1, AL136115.2, AL136172.1, AL136181.1, AL136309.4, AL136982.7, AL137060.3, AL137802.2, AL137856.1, AL138762.1, AL138831.1, AL138831.2, AL138966.2, AL139035.1, AL139099.4,
AL139246.5, AL139384.2, AL139424.1, AL139807.1, AL157392.3, AL157813.1, AL158152.2, AL158211.2, AL158211.3, AL160291.1, AL160313.1, AL161668.1, AL161729.2, AL161772.1, AL161785.3, AL161937.1, AL162171.1, AL162591.2, AL162595.2, AL163953.1, AL353152.1, AL353708.3, AL353771.1, AL353780.1, AL354726.1,
AL354813.1, AL354892.1, AL354919.2, AL355482.1, AL356441.1, AL356488.2, AL356859.1, AL357314.1, AL357315.1, AL358473.1, AL358781.1, AL358933.1, AL359397.1, AL359636.1, AL359710.1, AL359711.2, AL359878.1, AL360012.1, AL365295.1, AL390066.1, AL390195.1, AL390816.2, AL391069.3, AL391863.2, AL392046.1,
AL392172.1, AL445490.1, AL445645.1, AL450267.1, AL450344.2, AL451085.1, AL512288.1, AL512598.1, AL512604.3, AL512625.2, AL513211.1, AL513314.1, AL513534.2, AL583722.2, AL590787.1, AL590867.1, AL591222.1, AL591845.1, AL592166.1, AL592431.1, AL592494.2, AL596094.1, AL627171.1, AL645608.7, AL645924.1,
AL691403.2, AL731577.2, AL732314.4, AL732314.6, AL807740.1, ALAD, ALDH18A1, ALDH1A2, ALDH1A3-AS1, ALDH1L1, ALDH2, ALDH3A1, ALDH3A2, ALDH3B1, ALDH3B2, ALDH4A1, ALDH5A1, ALDH6A1, ALDH7A1, ALDH7A1P1, ALDOA, ALG1, ALG10, ALG10B, ALG11,
ALG14, ALG1L9P, ALG2, ALG3, ALG5, ALG8, ALK, ALKBH1, ALKBH2, ALKBH3, ALKBH4, ALKBH5, ALKBH6, ALKBH7, ALKBH8, ALOX12B, ALOX5AP, ALOXE3, ALPK1, ALPL, ALS2, ALYREF, AMACR, AMBRA1, AMD1,
AMDHD2, AMFR, AMIGO1, AMIGO2, AMMECR1, AMMECR1L, AMOTL1, AMOTL2, AMPD2, AMPD3, AMPH, AMZ2, AMZ2P1, ANAPC1, ANAPC11, ANAPC15, ANAPC16, ANAPC2, ANAPC4, ANAPC5, ANG, ANGEL1, ANGPTL6, ANK2, ANKEF1,
ANKFN1, ANKFY1, ANKH, ANKIB1, ANKMY1, ANKRA2, ANKRD11, ANKRD13B, ANKRD16, ANKRD17, ANKRD17-DT, ANKRD19P, ANKRD2, ANKRD20A18P, ANKRD20A3P, ANKRD20A5P, ANKRD20A8P, ANKRD23, ANKRD24, ANKRD28, ANKRD33BP1, ANKRD34A, ANKRD34C-AS1, ANKRD35, ANKRD36,
ANKRD36B, ANKRD36BP2, ANKRD36C, ANKRD37, ANKRD39, ANKRD40, ANKRD44, ANKRD46, ANKRD49, ANKRD52, ANKRD54, ANKRD55-AS1, ANKRD7, ANKRD9, ANKS1B, ANKS3, ANKS6, ANLN, ANO10, ANO7, ANO8, ANO9, ANP32B, ANP32E, ANTKMT,
ANTXR2, ANXA11, ANXA2, ANXA2R, ANXA3, ANXA5, ANXA6, ANXA9, AOAH, AOPEP, AP000345.2, AP000347.2, AP000757.2, AP000769.2, AP000777.1, AP000781.1, AP000842.1, AP000892.1, AP000894.4, AP000911.1, AP000936.1, AP001046.1, AP001062.2, AP001063.1, AP001065.2,
AP001107.2, AP001160.3, AP001178.1, AP001267.4, AP001269.4, AP001412.1, AP001432.1, AP001437.1, AP001453.1, AP001469.2, AP001469.3, AP001619.1, AP001972.4, AP002358.1, AP002770.1, AP003031.1, AP003064.2, AP003068.1, AP003068.3, AP003119.1, AP003119.3, AP003419.2, AP003555.1, AP005329.3, AP005482.2,
AP006287.2, AP006621.1, AP1AR, AP1B1, AP1G2, AP1M1, AP1S2, AP1S3, AP2A1, AP2A2, AP2B1, AP2S1, AP3B1, AP3B2, AP3M1, AP3M2, AP3S1, AP3S2, AP4B1, AP4E1, AP4M1, AP4S1, AP5B1, AP5S1, AP5Z1,
APBA2, APBA3, APBB1, APBB2, APC, APC2, APCDD1, APH1A, APH1B, API5, APIP, APLF, APLP1, APMAP, APOBEC3C, APOBEC3D, APOO, APP, APP-DT, APPBP2, APPL1, APPL2, APRT, APTR, APTX,
AQP11, AQP3, AQP4-AS1, AQP6, AQP7, AQR, ARAF, ARAP1, ARAP2, ARAP2-AS1, ARB2A, ARC, ARCN1, ARF1, ARF5, ARF6, ARFGAP1, ARFGAP3, ARFIP1, ARFIP2, ARFRP1, ARHGAP1, ARHGAP15, ARHGAP17, ARHGAP22,
ARHGAP25, ARHGAP27, ARHGAP29-AS1, ARHGAP30, ARHGAP31, ARHGAP33, ARHGAP4, ARHGAP40, ARHGAP45, ARHGAP5, ARHGAP9, ARHGDIB, ARHGDIG, ARHGEF1, ARHGEF11, ARHGEF12, ARHGEF15, ARHGEF18, ARHGEF19, ARHGEF2, ARHGEF2-AS2, ARHGEF28, ARHGEF3, ARHGEF37, ARHGEF39,
ARHGEF4, ARHGEF40, ARHGEF7, ARHGEF9, ARID1A, ARID1B, ARID2, ARID3A, ARID3B, ARID3C, ARID4A, ARID4B, ARID5A, ARID5B, ARIH2, ARK2C, ARK2N, ARL1, ARL10, ARL11, ARL13B, ARL14EP, ARL16, ARL2, ARL2-SNX15,
ARL3, ARL4A, ARL4D, ARL5A, ARL5C, ARL6, ARL6IP4, ARL6IP5, ARL8B, ARMC10, ARMC12, ARMC2, ARMC3, ARMC6, ARMC7, ARMC8, ARMC9, ARMCX3, ARMCX5, ARMCX5-GPRASP2, ARMH1, ARMH3, ARPC1A, ARPC2, ARPC4,
ARPC4-TTLL3, ARPC5, ARPP19, ARPP21, ARRB1, ARRB2, ARRDC1-AS1, ARRDC2, ARRDC3, ARRDC3-AS1, ARSA, ARSG, ARSK, ARTN, ARVCF, AS3MT, ASAH1, ASAP1, ASAP2, ASB1, ASB13, ASB6, ASB7, ASCC1, ASCC2,
ASCC3, ASF1B, ASGR1, ASH1L, ASH2L, ASIC1, ASIC3, ASNS, ASNSD1, ASPDH, ASPH, ASPHD2, ASPSCR1, ASTL, ASTN2, ATAD2, ATAD2B, ATAD3A, ATAD3B, ATAD5, ATAT1, ATCAY, ATF2, ATF3, ATF5,
ATF7, ATF7-NPFF, ATF7IP, ATF7IP2, ATG101, ATG12, ATG14, ATG16L1, ATG16L2, ATG2A, ATG3, ATG4A, ATG4C, ATG7, ATG9B, ATIC, ATL2, ATL3, ATM, ATMIN, ATN1, ATOSB, ATOX1, ATP10D, ATP11A,
ATP13A1, ATP13A3, ATP13A4, ATP1A1-AS1, ATP1A3, ATP1B3, ATP2A1, ATP2A1-AS1, ATP2A2, ATP2A3, ATP2B1, ATP2B2, ATP2B4, ATP5F1A, ATP5F1B, ATP5IF1, ATP5MC1, ATP5MC2, ATP5MC3, ATP5ME, ATP5MF, ATP5MF-PTCD1, ATP5MJ, ATP5MK, ATP5PB,
ATP5PF, ATP5PO, ATP6AP1, ATP6AP1-DT, ATP6V0A1, ATP6V0B, ATP6V0C, ATP6V0CP3, ATP6V0D1, ATP6V0D1-DT, ATP6V0E1, ATP6V0E2, ATP6V1B1-AS1, ATP6V1B2, ATP6V1C1, ATP6V1D, ATP6V1E1, ATP6V1E2, ATP6V1F, ATP6V1G1, ATP6V1G2, ATP6V1G2-DDX39B, ATP6V1H, ATP7A, ATP7B,
ATP8B1, ATP8B2, ATP8B3, ATP9B, ATPAF1, ATPAF2, ATR, ATRAID, ATRN, ATRX, ATXN1, ATXN1L, ATXN2, ATXN2-AS, ATXN2L, ATXN3, ATXN7, ATXN7L1, ATXN7L2, ATXN7L3, ATXN7L3B, AUH, AUNIP, AUP1, AURKA,
AURKAIP1, AURKB, AUTS2, AVPI1, AXDND1, AXIN2, AZGP1P1, AZI2, AZIN1, AZIN2, B2M, B3GALNT2, B3GALT9, B3GNT2, B3GNT5, B4GALNT1, B4GALT1, B4GALT4, B4GALT5, B4GALT6, B4GALT7, B4GAT1, B4GAT1-DT, B9D1, BAALC,
BABAM1, BABAM2, BACC1, BACH2, BAD, BAG3, BAG5, BAG6, BAHCC1, BAIAP2, BAIAP2-DT, BAIAP3, BAK1, BAMBI, BANF1, BANP, BAP1, BARD1, BARHL1, BARHL2, BASP1, BASP1-AS1, BATF, BATF3, BAX,
BAZ1A, BAZ1A-AS1, BAZ1B, BAZ2A, BAZ2B, BBC3, BBIP1, BBLN, BBOF1, BBS1, BBS10, BBS2, BBS4, BBS5, BBS7, BBS7-DT, BBS9, BBX, BCAN, BCAP29, BCAR3, BCAS2, BCAS4, BCAT1, BCAT2,
BCDIN3D, BCKDHB, BCKDK, BCL10, BCL2, BCL2L1, BCL2L11, BCL2L13, BCL3, BCL6, BCL6B, BCL7A, BCL7B, BCL9L, BCLAF1, BCORL1, BCR, BCRP2, BCRP8, BCS1L, BDH1, BDH2, BDP1, BEAN1, BECN1,
BEGAIN, BEND3, BEND5, BEND6, BEND7, BEST3, BET1, BEX3, BEX4, BFSP1, BHLHE40, BICD1, BICD2, BICDL1, BID, BIN1, BIN2, BIRC2, BIRC3, BIRC5, BIVM, BKGD, BLM, BLMH, BLOC1S1,
BLOC1S2, BLOC1S6, BLTP2, BLTP3A, BLVRA, BLVRB, BLZF1, BMF, BMI1, BMP1, BMP2, BMP2K, BMP2K-DT, BMP4, BMP8A, BMP8B, BMPR1A, BMPR1B, BMS1, BMS1P4, BMS1P4-AGAP5, BNC2, BNC2-AS1, BNIP1, BNIP2,
BNIP3, BNIP3L, BNIP3P11, BOC, BOD1L1, BOLA1, BOLA3, BOLA3-DT, BOP1, BORA, BORCS5, BORCS7, BORCS8, BPGM, BPHL, BPNT1, BPNT2, BPTF, BRAF, BRAT1, BRCA1, BRCA2, BRCC3, BRD1, BRD10,
BRD2, BRD3, BRD3OS, BRD7, BRD9, BRD9P1, BRDT, BRF1, BRF2, BRI3BP, BRME1, BRMS1, BRMS1L, BROX, BRPF1, BRPF3, BRSK1, BRSK2, BRWD1, BSCL2, BSDC1, BSG, BST1, BSX, BTBD1,
BTBD19, BTBD3, BTBD6, BTBD8, BTBD9, BTD, BTF3L4, BTG2, BTG2-DT, BTK, BTN2A1, BTN2A2, BTN2A3P, BTNL12P, BTNL9, BTRC, BUB1, BUD13, BUD13-DT, BUD23, BUD31, BX255925.1, BX284668.6, BX323046.1, BYSL,
C10orf143, C10orf67, C10orf88, C10orf88B, C10orf95-AS1, C11orf24, C11orf65, C11orf68, C11orf71, C11orf96, C11orf97, C11orf98, C12orf43, C12orf57, C12orf60, C12orf75, C12orf76, C14orf119, C14orf39, C14orf93, C15orf40, C15orf61, C15orf62, C16orf46, C16orf95,
C16orf95-DT, C17orf100, C17orf113, C17orf114, C17orf67, C17orf75, C19orf12, C19orf25, C19orf38, C19orf44, C19orf47, C19orf53, C19orf73, C19orf81, C1D, C1GALT1C1, C1GALT1C1L, C1orf105, C1orf122, C1orf174, C1orf198, C1orf53, C1orf56, C1orf74, C1QBP,
C1QTNF1, C1QTNF2, C1QTNF6, C1R, C1RL, C2, C20orf203, C20orf96, C21orf58, C21orf91, C22orf23, C22orf39, C22orf46P, C2CD2, C2CD2L, C2CD4C, C2CD5, C2orf15, C2orf42, C2orf68, C2orf76, C3orf18, C3orf38, C3orf62, C3orf80,
C3orf86P, C4orf33, C4orf36, C4orf46, C5AR1, C5orf15, C5orf24, C5orf34, C5orf63, C6orf47, C6orf52, C6orf62, C6orf89, C7, C8orf33, C8orf44, C8orf58, C8orf76, C8orf82, C8orf88, C9, C9orf163, C9orf43, C9orf72, C9orf78,
C9orf85, CA11, CA12, CA13, CA8, CAAP1, CABIN1, CABLES2, CABP1, CABP1-DT, CACFD1, CACNA1A, CACNA1E, CACNA1H, CACNA2D2, CACNA2D4, CACNB1, CACNB2, CACNB3, CACNB4, CACNG2, CACNG4, CACTIN, CACUL1, CADM2,
CADM4, CAGE1, CALB2, CALCA, CALCB, CALCOCO2, CALHM2, CALHM6, CALM1, CALM2, CALM3, CALR3, CAMK1D, CAMK2D, CAMK2G, CAMK2N1, CAMK2N2, CAMK4, CAMLG, CAMSAP2, CAMSAP3, CAMTA1, CAMTA2, CANT1, CANX,
CAP1, CAP1P2, CAPG, CAPN1, CAPN1-AS1, CAPN10, CAPN14, CAPN5, CAPN7, CAPN8, CAPNS1, CAPRIN1, CAPS2, CAPZA1, CAPZA2, CAPZB, CARD11, CARD19, CARD8, CARHSP1, CARHSP1-DT, CARM1, CARMIL1, CARMIL2, CARMIL3,
CARNMT1, CARS1, CARS2, CASC11, CASC2, CASC3, CASK, CASP10, CASP6, CASP7, CASP8, CASP9, CAST, CASTOR1, CASTOR3P, CASZ1, CATIP, CATSPER2P1, CATSPERE, CATSPERG, CAV1, CBFA2T3, CBFB, CBL, CBLL1,
CBLN2, CBLN3, CBR1, CBR3-AS1, CBX1, CBX2, CBX3, CBX6, CBX7, CC2D1A, CC2D1B, CC2D2B, CCDC102A, CCDC102B, CCDC106, CCDC107, CCDC110, CCDC112, CCDC117, CCDC12, CCDC120, CCDC121, CCDC122, CCDC124, CCDC125,
CCDC126, CCDC127, CCDC13, CCDC134, CCDC136, CCDC137, CCDC138, CCDC142, CCDC144A, CCDC144CP, CCDC146, CCDC149, CCDC150, CCDC157, CCDC162P, CCDC163, CCDC170, CCDC171, CCDC174, CCDC175, CCDC181, CCDC183, CCDC184, CCDC192, CCDC194,
CCDC22, CCDC25, CCDC30, CCDC34, CCDC42, CCDC43, CCDC51, CCDC57, CCDC59, CCDC61, CCDC62, CCDC63, CCDC69, CCDC7, CCDC71, CCDC71L, CCDC77, CCDC82, CCDC83, CCDC85A, CCDC85C, CCDC86, CCDC88A, CCDC88B, CCDC88C,
CCDC88C-DT, CCDC90B, CCDC91, CCDC92B, CCDC93, CCDC97, CCDC9B, CCER1, CCHCR1, CCL25, CCL3-AS1, CCNA2, CCNB1, CCNB2, CCNC, CCND3, CCNE2, CCNG2, CCNJ, CCNJL, CCNL1, CCNL2, CCNP, CCNQ, CCNT1,
CCNT2, CCNY, CCNYL1, CCP110, CCPG1, CCR4, CCR5, CCR7, CCSAP, CCSER2, CCT2, CCT6B, CCT6P1, CCT6P3, CCT7, CCT8, CCZ1, CCZ1B, CCZ1P1, CD101-AS1, CD109-AS1, CD151, CD164, CD200, CD226,
CD24, CD247, CD274, CD2AP, CD300LG, CD320, CD37, CD3G, CD46, CD47, CD48, CD52, CD55, CD58, CD59, CD6, CD7, CD70, CD72, CD79A, CD80, CD81, CD82, CD83, CD8A,
CD96, CD99L2, CD99P1, CDADC1, CDC123, CDC14B, CDC16, CDC20, CDC20-DT, CDC25C, CDC26, CDC27, CDC37, CDC40, CDC42, CDC42BPA, CDC42BPG, CDC42SE1, CDC42SE2, CDC50A, CDC6, CDC73, CDCA2, CDCA4, CDCA5,
CDCA7, CDCA7L, CDCA8, CDH1, CDH13-AS2, CDH17, CDH2, CDH23, CDH6, CDHR3, CDIP1, CDIPT, CDIPTOSP, CDK1, CDK10, CDK11A, CDK11B, CDK12, CDK14, CDK15, CDK16, CDK17, CDK19, CDK2AP1, CDK2AP2,
CDK3, CDK4, CDK5R1, CDK5RAP1, CDK5RAP2, CDK5RAP3, CDK6, CDK7, CDKAL1, CDKL1, CDKL3, CDKN1A, CDKN1C, CDKN2C, CDKN3, CDNF, CDON, CDPF1, CDR2, CDR2L, CDRT15P3, CDS2, CDT1, CDV3, CDYL,
CDYL-AS1, CDYL2, CEACAM1, CEACAM21, CEACAM7, CEBPA, CEBPA-DT, CEBPE, CEBPG, CECR3, CELF1, CELF2, CELF3, CELF5, CELF6, CEMIP, CEMP1, CENATAC, CEND1, CENPA, CENPB, CENPBD1P, CENPC, CENPE, CENPH,
CENPL, CENPO, CENPP, CENPQ, CENPS, CENPS-CORT, CENPT, CENPV, CENPW, CEP112, CEP128, CEP131, CEP135, CEP15, CEP162, CEP164, CEP19, CEP192P1, CEP20, CEP290, CEP295NL, CEP44, CEP57, CEP57L1, CEP63,
CEP70, CEP76, CEP78, CEP83, CEP83-DT, CEP85L, CEP89, CEP95, CERK, CERS2, CERS4, CERS5, CERS6, CERT1, CES3, CES5A, CFAP144, CFAP157, CFAP20, CFAP206, CFAP20DC, CFAP210, CFAP221, CFAP263, CFAP298,
CFAP298-TCP10L, CFAP300, CFAP410, CFAP43, CFAP46, CFAP52, CFAP53, CFAP54, CFAP57, CFAP58, CFAP58-DT, CFAP61, CFAP65, CFAP69, CFAP69P1, CFAP73, CFAP74, CFAP97, CFAP99, CFL1, CFL2, CFLAR, CFLAR-AS1, CGB1, CGB2,
CGB7, CGGBP1, CGN, CH25H, CHAC1, CHAF1A, CHAF1B, CHAMP1, CHCHD1, CHCHD10, CHCHD2, CHCHD6, CHCT1, CHD1L, CHD2, CHD4, CHD7, CHD8, CHD9, CHDH, CHEK1, CHERP, CHFR, CHGA, CHGB,
CHI3L2, CHIC2, CHID1, CHIT1, CHKA, CHKB, CHKB-CPT1B, CHLSN, CHM, CHML, CHMP1A, CHMP1B, CHMP2A, CHMP3, CHMP4B, CHMP5, CHMP6, CHMP7, CHN1, CHN2, CHORDC1, CHP1, CHPF, CHPT1, CHRD,
CHRM3-AS2, CHRNA3, CHRNA7, CHRNB1, CHRNB2, CHRNB4, CHROMR, CHST10, CHST11, CHST12, CHST14, CHST15, CHST3, CHSY1, CHTF18, CHURC1, CHURC1-FNTB, CIAO1, CIAO3, CIAPIN1, CIB1, CIB2, CIB4, CIBAR1, CIBAR1-DT,
CIC, CIDEB, CIDECP1, CILK1, CILP, CIMAP3, CIMIP2C, CIMIP5, CINP, CIP2A, CIRBP, CIRSR, CISD1, CISD3, CISTR, CITED1, CITED2, CIZ1, CKAP2, CKAP2-DT, CKAP5, CKLF, CKLF-CMTM1, CKMT2-AS1, CKS1B,
CKS2, CLASP2, CLASRP, CLBA1, CLCN2, CLCN3, CLCN6, CLCN7, CLDN1, CLDN14-AS1, CLDN16, CLDN2, CLDN7, CLDND1, CLDND2, CLEC12A, CLEC16A, CLEC4OP, CLIC1, CLINT1, CLIP2, CLIP4, CLK1, CLK2, CLK3,
CLK4, CLMB, CLN3, CLN5, CLN6, CLN8, CLN8-AS1, CLOCK, CLP1, CLPB, CLPP, CLPSL2, CLPTM1, CLPTM1L, CLSTN1, CLSTN3, CLTA, CLTB, CLTC, CLTCL1, CLUH, CLUHP3, CLUL1, CLVS1, CMAHP,
CMAS, CMBL, CMC1, CMC2, CMIP, CMPK2, CMTM2, CMTM3, CMTM4, CMTM8, CMTR1, CMTR2, CNBD2, CNEP1R1, CNGA1, CNIH1, CNIH2, CNIH3, CNIH3-AS2, CNIH4, CNKSR2, CNN2, CNN3, CNNM2, CNNM4,
CNOT10, CNOT11, CNOT12, CNOT2, CNOT6, CNOT8, CNOT9, CNP, CNPPD1, CNPY1, CNPY2, CNR2, CNST, CNTD1, CNTFR, CNTN2, CNTNAP2, CNTNAP5, CNTNAP5-DT, CNTRL, COA1, COA3, COA5, COA6, COA6-AS1,
COA7, COA8, COBLL1, COCH, COG1, COG2, COG3, COG5, COG6, COG8, COIL, COL13A1, COL14A1, COL16A1, COL19A1, COL1A1, COL22A1, COL27A1, COL6A1, COL6A2, COL6A4P1, COL9A1, COL9A2, COLEC11, COLGALT1,
COMMD1, COMMD10, COMMD2, COMMD3, COMMD3-BMI1, COMMD4, COMMD6, COMMD8, COMMD9, COMT, COMTD1, COPA, COPB1, COPB2, COPB2-DT, COPS2, COPS3, COPS4, COPS5, COPS6, COPS7B, COPS8, COPS8-DT, COPS9, COPZ1,
COQ10A, COQ10B, COQ2, COQ3, COQ5, COQ6, COQ7, COQ7-DT, COQ8A, COQ8B, COQ9, CORO1C, CORO2A, CORO6, CORO7, CORO7-PAM16, COTL1, COX10, COX10-DT, COX16, COX19, COX20, COX4I1, COX5A, COX5B,
COX6A1, COX6B1, COX6C, COX7A2, COX7A2L, COX7B, COX7C, COXFA4L3, CPB2-AS1, CPD, CPEB1, CPEB1-AS1, CPEB3, CPED1, CPLANE1, CPLX1, CPLX2, CPLX3, CPM, CPNE1, CPNE2, CPNE5, CPNE7, CPNE8, CPOX,
CPSF1, CPSF2, CPSF3, CPSF4, CPSF7, CPT1A, CPT2, CPTP, CPVL, CRABP1, CRABP2, CRACD, CRACDL, CRACR2A, CRACR2B, CRAMP1, CRAT, CRBN, CRCP, CREB3, CREB3L2, CREB5, CREBBP, CREBL2, CREG1,
CRELD1, CREM, CRHR1, CRHR2, CRIP1, CRIPT, CRK, CRKL, CRLF1, CRLF2, CRLF3, CRNKL1, CROCCP2, CROCCP3, CRPPA-AS1, CRTAP, CRTC3, CRTC3-AS1, CRYBB2P1, CRYBG1, CRYBG3, CRYGN, CRYGS, CRYL1, CRYM,
CRYZ, CRYZL1, CSDE1, CSGALNACT1, CSGALNACT2, CSGALNACT2-DT, CSH2, CSHL1, CSK, CSKMT, CSMD3, CSNK1A1, CSNK1D, CSNK1E, CSNK1G2, CSNK2A1, CSNK2A2, CSNK2B, CSPP1, CSRNP2, CSRP1, CSRP1-AS1, CST3, CST7, CST9,
CSTF1, CSTF3, CSTF3-DT, CSTPP1, CT62, CT75, CTB-30L5.1, CTBP1, CTBP1-DT, CTBP2, CTBS, CTC1, CTDNEP1, CTDSP1, CTDSP2, CTDSPL2, CTHRC1, CTNNA1, CTNNA1-AS1, CTNNA2, CTNNB1, CTNNBL1, CTPS1, CTR9, CTSA,
CTSB, CTSC, CTSD, CTSG, CTSH, CTSL, CTSV, CTTN, CTTNBP2, CTU1, CTU2, CUEDC1, CUEDC2, CUL1, CUL2, CUL3, CUL4A, CUL4B, CUL5, CUL7, CUL9, CUTALP, CUX1, CUX2, CWC15,
CWC22, CWC25, CWC27, CWF19L1, CXCL12, CXCL2, CXCL3, CXCR1, CXCR3, CXCR4, CXCR6, CXorf38, CXorf58, CYB561, CYB561A3, CYB5A, CYB5D2, CYB5R1, CYB5R2, CYB5R3, CYB5R4, CYBC1, CYC1, CYCS, CYFIP2,
CYLD, CYP1A1, CYP1B1-AS1, CYP20A1, CYP21A2, CYP2E1, CYP2J2, CYP2R1, CYP46A1, CYP4V2, CYP51A1, CYP51A1-AS1, CYREN, CYRIB, CYTH1, CYTH2, CYTH3, CYTH4, CYTOR, CZIB, CZIB-DT, D2HGDH, DAAM2, DAB1, DAB2,
DAB2IP, DACT3, DACT3-AS1, DAD1, DAG1, DAGLB, DALRD3, DANCR, DAP, DAP-DT, DAPK2, DAPK3, DAPL1, DARS1-AS1, DARS2, DAZAP1, DAZAP2, DBF4, DBF4B, DBI, DBN1, DBNDD1, DBNL, DBP, DBR1,
DBT, DCAF11, DCAF12, DCAF15, DCAF16, DCAF8, DCBLD1, DCBLD2, DCDC1, DCLK3, DCLRE1B, DCLRE1C, DCN, DCP1A, DCP1B, DCPH1, DCPS, DCTD, DCTN1, DCTN2, DCTN3, DCTN4, DCTN6, DCTN6-DT, DCUN1D2,
DCUN1D3, DCUN1D4, DCXR, DCXR-DT, DDA1, DDB1, DDC-AS1, DDHD1, DDHD1-DT, DDHD2, DDI2, DDIT3, DDOST, DDR1, DDRGK1, DDX1, DDX11L10, DDX11L17, DDX11L5, DDX17, DDX19A, DDX19A-DT, DDX21, DDX23, DDX24,
DDX25, DDX27, DDX31, DDX39A, DDX39B, DDX39B-AS1, DDX3X, DDX41, DDX46, DDX5, DDX50, DDX51, DDX52, DDX54, DDX55, DDX60L, DEAF1, DECR1, DECR2, DEDD, DEDD2, DEF8, DEGS1, DEGS2, DEK,
DELE1, DENND11, DENND1B, DENND1C, DENND3, DENND4A, DENND4B, DENND5A, DENND5B, DENND5B-AS1, DENND6A, DENND6A-DT, DENND6B, DENR, DEPDC1B, DEPDC5, DERA, DERL1, DERL2, DERL3, DESI1, DESI2, DFFA, DGAT1, DGAT2,
DGAT2-DT, DGCR2, DGCR6L, DGCR8, DGKA, DGKD, DGKE, DGKG, DGKQ, DGKZ, DGUOK, DHCR24, DHCR7, DHCR7-DT, DHDDS, DHDH, DHFR, DHFR2, DHH-AS1, DHPS, DHRS1, DHRS12, DHRS13, DHRS3, DHRS4-AS1,
DHRS4L2, DHRS7, DHX16, DHX30, DHX33, DHX34, DHX35, DHX36, DHX37, DHX40, DHX57, DHX58, DHX8, DHX9, DIABLO, DIAPH1, DIAPH1-AS1, DICER1, DICER1-AS1, DIDO1, DIMT1, DIMT1P1, DIP2A, DIP2B, DIP2C,
DIPK1A, DIPK2A, DIRAS2, DIRC3, DIS3, DIS3L, DIS3L-AS1, DIS3L2, DISP2, DISP3, DIXDC1, DKC1, DKFZP434A062, DKK1, DKKL1, DLAT, DLC1, DLD, DLEU2, DLG2, DLG3, DLG4, DLG5, DLGAP3, DLGAP4,
DLK2, DLL3, DLL4, DLX1, DLX2, DLX2-DT, DLX3, DLX4, DLX6, DMAC2, DMAC2L, DMAP1, DMC1, DMD, DMGDH, DMKN, DMTF1, DMTF1-AS1, DMTN, DMWD, DMXL1, DMXL2, DNA2, DNAAF1, DNAAF10,
DNAAF19, DNAAF4, DNAAF4-CCPG1, DNAAF5, DNAAF8, DNAAF9, DNAH10, DNAH11, DNAH14, DNAH2, DNAH6, DNAH7, DNAI1, DNAI4, DNAI7, DNAJA1, DNAJA4, DNAJA4-DT, DNAJB1, DNAJB11, DNAJB12, DNAJB13, DNAJB5, DNAJB5-DT, DNAJB6,
DNAJC1, DNAJC10, DNAJC11, DNAJC13, DNAJC16, DNAJC17, DNAJC18, DNAJC19, DNAJC21, DNAJC24, DNAJC25, DNAJC25-GNG10, DNAJC27, DNAJC27-AS1, DNAJC30, DNAJC5, DNAJC6, DNAJC7, DNAJC8, DNAL1, DNAL4, DNASE1, DNASE2, DNLZ, DNM1,
DNM1L, DNM1P46, DNM2, DNM3, DNMBP, DNMT1, DNMT3A, DNMT3B, DNPEP, DNPEP-AS1, DNPH1, DNTTIP2, DOC2A, DOCK10, DOCK2, DOCK3, DOCK4, DOCK6, DOCK7, DOCK7-DT, DOCK9, DOHH, DOK1, DOK2, DOLK,
DOLPP1, DOP1B, DOT1L, DPAGT1, DPCD, DPEP1, DPF1, DPF3, DPH1, DPH2, DPH3, DPH5, DPH5-DT, DPH7, DPM1, DPM3, DPP10, DPP10-AS1, DPP3, DPP4, DPP7, DPP9, DPY19L1, DPY19L2P2, DPY19L4,
DPYSL2, DRAM1, DRAP1, DRAXIN, DRC12, DRC2, DRC4, DRC7, DRC9, DRD5, DRG2, DSCAML1, DSCC1, DSG2, DST, DSTN, DSTYK, DTD1, DTD2, DTWD1, DTWD2, DTX1, DTX2, DTX3L, DTX4,
DUBR, DUS1L, DUS2, DUS3L, DUS4L, DUSP1, DUSP10, DUSP11, DUSP13B, DUSP15, DUSP16, DUSP18, DUSP19, DUSP2, DUSP22, DUSP23, DUSP3, DUSP6, DUSP8, DUSP9, DUT, DVL1, DVL2, DVL3, DXO,
DYDC1, DYDC2, DYNC1I1, DYNC1I2, DYNC1LI1, DYNC1LI2, DYNC1LI2-DT, DYNC2H1, DYNC2LI1, DYNLL1, DYNLL2, DYNLL2-DT, DYNLRB1, DYNLT2, DYNLT2B, DYNLT4, DYRK1A, DYRK2, DYRK3, DYRK3-AS1, DYRK4, DYSF, DZANK1, DZIP3, E2F1,
E2F2, E2F4, E2F6, E2F7, E2F8, E4F1, EAF2, EAPP, EARS2, EBAG9, EBF1, EBF2, EBF4, EBLN3P, EBNA1BP2, EBPL, ECD, ECE1, ECE2, ECEL1, ECHDC1, ECHDC2, ECHS1, ECI2, ECI2-DT,
ECPAS, ECSIT, EDARADD, EDC3, EDC4, EDEM1, EDEM2, EDEM3, EDF1, EDN1, EEA1, EED, EEF1A1, EEF1A1P23, EEF1A1P24, EEF1A2, EEF1AKMT2, EEF1D, EEF1E1, EEF2, EEF2K, EEFSEC, EEIG1, EEIG2, EEPD1,
EFCAB11, EFCAB13, EFCAB14, EFCAB6, EFCAB6-DT, EFCAB7, EFEMP1, EFEMP2, EFHB, EFHC1, EFHC2, EFHD1, EFHD2, EFL1, EFNA1, EFNA3, EFNA4, EFNA4-EFNA3, EFNA5, EFNB1, EFNB2, EFNB3, EFTUD2, EGLN2, EGLN3,
EGR1, EGR3, EGR4, EHBP1L1, EHD1, EHD2, EHD3, EHD4, EHMT1, EHMT2, EI24, EID2B, EIF1, EIF1AD, EIF1AY, EIF1B, EIF2A, EIF2AK1, EIF2AK4, EIF2B1, EIF2B2, EIF2B3, EIF2B4, EIF2B5, EIF2D,
EIF2S1, EIF2S2, EIF2S3, EIF3A, EIF3D, EIF3E, EIF3F, EIF3G, EIF3H, EIF3I, EIF3J, EIF3J-DT, EIF3K, EIF3L, EIF3M, EIF4A1, EIF4E1B, EIF4E2, EIF4E3, EIF4ENIF1, EIF4G1, EIF4G2, EIF4G3, EIF4H, EIF5,
EIF5A, EIPR1, ELAC1, ELAPOR2, ELAVL1, ELF1, ELF2, ELF3, ELF4, ELL, ELL3, ELMO1, ELMOD1, ELMOD3, ELN, ELN-AS1, ELOA, ELOA-AS1, ELOB, ELOF1, ELOVL1, ELOVL3, ELOVL4, ELOVL7, ELP1,
ELP2, ELP3, ELP4, ELP5, ELP6, EMC1, EMC1-AS1, EMC10, EMC2, EMC3, EMC4, EMC6, EMC7, EMC8, EME1, EME2, EMG1, EMG1-1, EMID1, EML1, EML2, EML3, EML4, EML5, EML6,
EMP3, EMSY, EMSY-DT, EMX1, ENAH, ENC1, ENDOD1, ENDOU, ENDOV, ENGASE, ENHO, ENKD1, ENKUR, ENO1, ENO1-AS1, ENO2, ENOPH1, ENOSF1, ENOX2, ENPP3, ENSG00000063587, ENSG00000064489, ENSG00000100101, ENSG00000105793, ENSG00000105889
